hsa-miR-142-5p
Homo sapiens, Harmonizome dataset TargetScan Predicted Nonconserved microRNA Targets

Link: http://www.targetscan.org/cgi-bin/targetscan/vert_70/targetscan.cgi?mirg=hsa-miR-142-5p
Set type: microRNA
Association: target gene-microRNA associations predicted using nonconserved miRNA seed sequences
Measurement: association by computational motif search

Genes (586):
MORN2, IGFL1, CEP290, NUP133, HSD11B1, ZDHHC2, CCPG1, AQP11, ANGPTL5, SOX7, USP9X, DUSP18, IFIT5, TRIM55, EXO1, NR1I2, SWSAP1, SANBR, ZNF239, HELQ, TMEM71, TOPORS, TTC8, ADAM20, PRLR,
NFE2L2, GBP5, CPSF2, RAB21, FGD6, BRIX1, UBXN2A, TNFAIP6, CYP26A1, POGLUT3, REG3G, RINT1, TRMT61B, FAM50B, ZNF680, IQCE, METTL6, LEFTY2, ARSB, ZNF506, CCR6, PINK1, WWP2, TMPRSS11D, KANSL1L,
COPA, SHISA3, ANGEL2, CRIPT, NBN, PHYHIPL, SMYD4, VWA3A, PCDHGA7, ANKS1B, DIAPH3, IBTK, STARD13, HERPUD1, RPS25, STXBP4, IL17F, LXN, KNG1, MAL2, TVP23B, TMEM100, CD163, NENF, PLAUR,
PIGW, TRIM13, NMD3, ASCL2, KIAA0232, HMGB2, RGPD5, ZMYND11, IL22, SLC6A4, PRPF18, ZNF736, PF4V1, MACF1, OPA3, RGPD4, RGPD6, TRUB1, PTPN22, CHL1, LOC100506422, SLC44A5, ZFR2, DAP3, CYTH2,
RGPD8, RRP15, OLFML2A, SLC11A2, SNX1, TNFSF13B, SCARB2, MKLN1, DBR1, EFCAB7, B3GLCT, ERH, ATP2C1, RPN2, CFHR4, CFHR3, MGARP, SEPTIN14, TMEM216, CCNH, IQCJ-SCHIP1, ZNF318, SCHIP1, OXCT1, GK5,
STRN3, MYL12A, MTHFR, SLC25A38, CECR2, IFT25, MMD, RBM44, STEAP2, PPM1N, SETD9, PIBF1, NMUR2, AADAC, SNCA, ZFAND1, CEP57L1, ECPAS, ALG6, GPC6, RNF146, CEP76, ACAD11, NALF1, HSPE1-MOB4,
MOB4, CR1, AP4E1, XKRYP7, TAFA4, DHODH, B4GALT6, ZNF569, ELK4, SNAPC3, HBS1L, MS4A7, SAAL1, PTGER3, ARHGAP11A, GATM, DYRK4, XKRY, TBC1D8, PCDHB12, CD109, MCM8, FYCO1, ZNF75D, SLC35A1,
ABCB5, IQCH, ZNF624, TAF1D, MOSPD2, POLR2F, TRIM9, CLK4, SLC15A4, TRPC4, ST8SIA1, NCOR1, TUSC3, ADH5, PSAT1, MARVELD3, CCNB1, BOD1L1, UCHL3, SLC44A1, PJA1, TPR, RAD50, SLC15A5, USP32,
LILRA3, TAB1, ZC3H11A, USP44, EDRF1, C1QTNF9, CZIB, ZBED4, TMEM59, PIWIL3, CSNK1A1L, UFL1, DPP8, CEP192, CMC1, TNKS2, ITGAM, ZBTB11, SLC31A2, UHMK1, CLIP4, ZBTB1, TAP2, AVIL, ATP6V0A2,
PABPC5, MTMR1, SYNPO2, DDX21, TMEM65, HAUS8, RNF41, URI1, SYT11, FBXO9, ABHD10, MTMR10, CREB1, PLCE1, SAXO2, THSD7A, ZCCHC18, ZYG11B, CCSER1, CHSY3, RMI1, GIMAP1, GLO1, SLC25A46, ZSCAN25,
UPF3A, SPIC, FKBP9, CYTIP, ENPEP, ETAA1, KITLG, GCM1, AMBN, HPS4, PCDHB4, FAM89A, CASP8, POMP, EFHC2, SON, MRAP2, PABPC4L, ALDH3A2, CAAP1, RBBP8, ZNF519, NDUFA2, ZNF181, KRTAP3-1,
FKBP7, FAM151B, EIF1AY, HEXB, SEPTIN10, FAM91A1, ZNF74, FAM184A, BIN2, ZFX, KLHL9, SYNJ2, SMAD5, ZNF90, SYCP2, LRATD2, PRKG1, SHOX, PAFAH1B2, NECAB1, CEP170, NEK1, LTBP1, UBE3D, PLPP6,
ATP1B4, NKIRAS1, TSNAX, ACKR4, FCHO1, CUL3, COMMD10, PRKCI, SACS, CYB5A, SPOCK3, PIWIL1, FPR3, NIN, BICD1, CNNM3, EML1, HSPA8, ANKRD18A, NIPSNAP3B, SRI, RNF11, TRMT6, CD9, FOXA1,
BNC1, FUCA2, ZNF658, GPATCH11, TGM2, SHISAL2B, RETREG1, RGS5, LY75, TP53BP2, GPD2, DCLRE1A, FBXO43, NFXL1, GPR12, PAIP1, CKAP2L, B4GALT4, CEP43, GAB1, NPC1, NUDT13, ENO4, NDUFAF4, SPRYD7,
SLAIN1, BTBD1, ELAPOR2, CD5L, HMGCS2, SLC9A2, ACADL, P2RY13, ZNF572, TLE4, GOLGA6C, TVP23C, LIPF, ARHGEF3, ANKRD9, ROBO1, MED29, ATP11A, LHFPL6, CHAC2, NCKAP1, RNF148, MCM10, ZNF326, LSM14A,
ITGAV, ING1, CDADC1, NET1, FGFR1OP2, TAF4B, RPE65, DEFA6, LRP2, LIFR, DENND10, STX17, STMN1, SERF1B, SERF1A, CMTR2, PIP5K1B, TRA2A, SLC30A8, CHGA, TCP1, DSP, DGKI, TYRP1, RNASEL,
MAPK6, RHEB, MARVELD2, HOOK1, DENND1B, SMPX, OOSP2, FYB2, ZNF701, PDK1, PLD1, GTF3C3, NR0B2, RMDN1, RHOBTB1, MCMDC2, ANKRD44, SPAG16, PLPPR5, RBMS3, CPD, TRAPPC2, SRD5A1, KLHL23, HMGA2,
DUSP10, KIF20B, DNAJB4, APPBP2, ZNF768, PERP, MAP2K7, MID2, MED6, PHOSPHO2-KLHL23, ANKRA2, FGG, ZNF800, FAM174A, MCF2L2, ZNF26, B3GNT5, WFDC8, CD36, C5orf22, CDC42BPA, C1D, TMEM170A, QNG1, PCDHB16,
ACTBL2, SETD6, CAMLG, SWI5, RESF1, SETX, ZNF493, SLC41A2, SMIM17, CXADR, CHAC1, ASB3, LRRK2, XCL1, CCNL1, OLFM4, TAF8, UACA, SLC25A24, SKAP2, STK17B, TRIM23, CHIT1, TAF9, TRIM15,
EIF4E, PHC1, MRPL47, CD1C, ANKRD27, AVPR1A, ZNF430, MS4A4A, TFAM, AMIGO2, MRPL43, MCTP2, ARL6IP5, STARD9, UBE4A, PUM2, PTPN12, BBS12, RAC1, TRIM36, RNF138, MTRF1L, ARK2N, CEP120, DIDO1,
TNIP2, INTS2, ENAM, SLC38A2, CDR2, ATG4A, KBTBD2, H1-0, SUPT7L, RTN4IP1, MRI1, TAF9B, CD34, CYP1B1, TMPRSS11BNL, GPR37, ARHGAP20, RIMS2, KLRG1, ILF3, GNAI1, DNA2, IL17A, COBLL1, HOXD13,
ZNF772, SLC39A8, CCDC91, IL33R, RERG, RIOK2, ATRNL1, MRC1, FBXO33, ACTR3B, COA5, IL18RAP, NXT2, BMPR1A, CLINT1, SLC12A1, ACTR5, SLC9C1, ZNF529, SLC7A1, GDI2, USP10, CTXN2, SBNO1, FJX1,
SYNJ2BP, CSDE1, ECH1, ARHGAP42, RAB10, FAM241B, IL33, RNF145, ANKRD26, RASGEF1A, SLCO1C1, FAM47E, USP38, PLEKHH2, KCNJ13, GGPS1, LACTB2, ADAMTS16, FAM217B, MTCP1, PPM1G, MDGA2, C8orf82, TLCD4, KCTD9,
GOLPH3, RNF128, TCL1B, SLC16A7, PPP4R2, CAPRIN2, TMPRSS11E, IFRD2, POLR1D, ABL2, BNIP2
